Organism: Homo sapiens
Source: ChEA3 tissue library, hematopoietic
Content: genes co-expressed with the factor in samples of this tissue

Co-expressed genes (300):
DNAH1, JMJD8, OR2A4, RP11-20I6.1, RP1-186E20.1, AC026369.1, RP13-492C18.1, GSTK1, AL133247.3, CAV3, RP11-445P17.6, SLC2A10, RP11-230C9.1, FAM53A, BTN2A1, RP11-468N14.09, ZNF317P1, RPS2P39, SAPCD1, CDK15, THAP12P8, AC018892.9, RP11-293D9.2, RPL18P11, CTB-31N19.2,
GLYCTK, OBSL1, ARL4AP2, TP53BP2, GAPDHP32, RP11-1046B16.1, SLC5A6, MZF1, CEP44, RP11-350D17.3, CCDC171, RP11-533F5.2, PPP6R2, BIRC8, ARMC5, PDE1B, DND1, CCKBR, RP11-14K2.1, SYNRG, AC018512.1, RPS3P6, DSG4, RP11-216N21.1, RP11-1378G18.1,
MINK1, MTRES1, RP11-356C4.6, TAF6L, ZMYND10, SLC5A2, TAS2R14, ARL4AP1, MTND3P16, AC007326.12, CTD-2267D19.4, MT3, CYCSP40, LINC00265-2P, SLC25A6P2, XXBAC-BPG111L9.8, KRT2, OR2G2, CRIPTOP5, TBCD, FMO11P, RP5-1132H15.2, RP11-333A23.1, WRAP73, AC018880.1,
DRG2, ILF2P2, ZNF665, CPSF1, TPT1P1, TRPV5, SIRPAP1, SACK1F, RPL35AP12, AL356806.3, SLC25A51P3, RPL5P16, MSANTD3, RBM10, TIMCCP1, RP11-216M21.4, ZNF33CP, INO80B, RNF145, GPR135, HDC, ZSWIM3, HAUS1P1, MPRIP, ACTG1P13,
ACIN1, ASIC5, MAP4K3, CTD-2267D19.7, RP11-325E14.2, HSPA8P19, MRPL21, RP11-420H19.1, HSPE1P14, NOC4L, RP11-81M19.1, MS4A3, RP11-1217F2.17, RP4-539M6.18, MARCHF8, ASIC2, RTN4IP1, ZNF609, RPL21P42, HGS, RHOT2, TSC22D4, ITIH6, CTD-2110K23.1, HIGD1B,
MFSD12, ADD1, LRRC3B, GIGYF1, PEBP1P1, TNPO2, RP11-320A16.1, TMEM120A, CHKA, AC139085.2, NCOR2, PARP10, ARHGAP4, ZNF479, NAPRT, RP11-213G2.3, RP11-1079K10.1, LMF2, CTA-714B7.4, CLCN7, SUPT5H, KDM4C, RP11-244H18.4, DNHD1, ATP6AP1,
XAB2, REXO1, ANAPC2, UNC13D, FBXW5, KHNYN, IRAK1, SYNGAP1, INPPL1, SHISA5, INO80E, PNPLA2, RBM33, TBC1D10C, MADD, CENPT, SDF4, CLPTM1, HLA-C, PKN1, CASP10, DUSP5P2, PLK1, OGFR, ST8SIA5,
SMYD3, LMO4, TELO2, ARHGAP45, CORO1B, LIMD2, ABCC1, RPS15AP38, NEURL4, AC118758.1, PLAGL1, HLA-A, ERLIN1, SF3A2, PTBP1, TUBGCP2, ARHGEF1, TMEM214, RALY, CAPN1, PIEZO1, RPS15AP11, AKT1, NELFB, G6PD,
PPP1R9B, PNPLA6, ACADVL, SH2B1, DUSP21, SUN2, NDOR1, ANKLE2, IMPDH1, SIPA1, ABHD17A, DGKZ, SGSM3, TMEM259, NOP53, ATF6B, TWF2, HNRNPAB, TLE5, FAM78A, PLCB2, TMC6, INTS1, HLA-DMA, DCAF15,
SCYL1, APRT, CORO1A, GRK2, ACTN4, TMEM132D, DAZAP1, PAF1, GLYR1, ARHGDIA, PRRC2A, CIC, DGCR2, PFKL, RAB5C, ZNF316, ADCY10P1, ATXN2L, AKR7A2, PCBP1, DEF6, ABHD16B, EGLN2, TCIRG1, NUCB1,
CTD-2036J7.1, CRY2, GNB2, DPP7, TRIM28, ZDHHC8, PBX2, ANXA6, ATAD2, HSF1, TMEM94, RP11-846F4.6, ZNF358, PLEKHM2, MYO15B, ZNF768, CSNK1G2, PCNX3, MAF1, ALOX5, SART1, TOR2A, AMDHD2, PLXNB2, LRCH4,
SENP3, PPP1R12C, MARK2, IGHVIII-20-2, BAG6, ARAP1, CHD3, ESRRA, HLA-B, RNPS1, TBC1D9B, RPL9P16, FLNA, HDAC10, RIN3, PRR12, CHPF2, RP11-958N24.1, GATA2, RUSF1, NDUFV2, SBF1, RBM42, CSK, PPP6R1

Transcription factor: RBCK1 (RANBP2-type and C3HC4-type zinc finger containing 1)
